Organism: Gallus gallus
Source: Gene Ontology annotations
Aspect: biological process
Evidence codes: IBA biological aspect of ancestor; IEA electronic annotation

Genes annotated directly (2):
- FPGS (folylpolyglutamate synthase): involved in, IEA
- MTHFS (methenyltetrahydrofolate synthetase): involved in, IBA

Further genes annotated to more specific terms (10):
- MTHFD2L (methylenetetrahydrofolate dehydrogenase (NADP+ dependent) 2 like)
- SLC46A1 (solute carrier family 46 member 1)
- TYMS (thymidylate synthetase)
- SHMT1 (serine hydroxymethyltransferase 1)
- MTHFD1L (methylenetetrahydrofolate dehydrogenase (NADP+ dependent) 1 like)
- MTHFR (methylenetetrahydrofolate reductase)
- MTHFD1 (methylenetetrahydrofolate dehydrogenase, cyclohydrolase and formyltetrahydrofolate synthetase 1)
- GCH1 (GTP cyclohydrolase 1)
- MTHFD2 (methylenetetrahydrofolate dehydrogenase (NADP+ dependent) 2, methenyltetrahydrofolate cyclohydrolase)
- DHFR (dihydrofolate reductase)

GO term: folic acid-containing compound biosynthetic process
The chemical reactions and pathways resulting in the formation of folic acid and its derivatives.
Identifier: GO:0009396
Synonyms: folate and derivative biosynthesis; folate and derivative biosynthetic process; folate-containing compound biosynthesis; folate-containing compound biosynthetic process; folic acid and derivative biosynthesis; folic acid and derivative biosynthetic process
Parent terms: is a folic acid-containing compound metabolic process; is a modified amino acid biosynthetic process; is a pteridine-containing compound biosynthetic process
Child terms with annotated genes: tetrahydrofolate biosynthetic process (11); tetrahydrofolylpolyglutamate biosynthetic process (1)
